Breast_Troester06_364genes_up_DOX-MCF7
Homo sapiens, GeneSigDB

364 positive significant genes in DOX-treated MCF-7 cells removed AGI_HUM1_OLIGO from probe id column  splitted right column into Description and GeneBank/RefSeq Id

Tissue: Breast
Study organism: Human
Platform: Agilent_Human1A
Source paper: PMID 17150101, TableS1h1

Genes (294):
PRC1, TUBA1A, TMEM191A, TIPIN, CETN3, NDC80, BRCA2, TUBB2A, FANCD2, FANCA, AURKA, GMNN, IVNS1ABP, TCF3, BTG3, LMNB1, SLBP, PPP2R5A, KNTC1, CDK6, TMEM106C, DBF4, C9orf40, PRIM1, ARHGAP11A,
MFAP1, GART, STIL, SLC27A3, UQCC2, NASP, BARD1, MRPL51, POLD1, MYBL2, DDX11L10, MSH2, NUAK2, UBE2T, MED30, INCENP, KIF23, MRPL22, MIR93, RPP21, HMMR, MKI67, SMC2, RFC2, CKS2,
CHCHD2, CENPE, RAD54B, MSH6, FANCG, BRCA1, POLE2, CCNE2, ANP32B, NEIL3, UNG, CXCL14, E2F8, HMGB2, HAUS8, SIVA1, CDKN2D, UHRF1, NUDT21, NCAPG2, CKLF-CMTM1, DTYMK, KNSTRN, HADH, IFT25,
RP11-1A15.2, FANCL, AARS1, DSCC1, RFC4, NUP37, TTF2, HDGF, LRR1, ID1, RNASEH2A, DTL, DNAJC9, CENPN, CCNA2, TRAF5, CDK1, CLIC3, TOP2A, CKS1B, MRPL15, VRK1, ENO3, RACGAP1, MIS18A,
EZH2, GINS4, CDCA7, TSEN34, PTTG2, CENPH, ZGRF1, SRGAP2, PARPBP, RNASEH2B, PRDX2, NUDT1, TPX2, PTTG1, CBX5, ARL3, MCUB, RPA3, FOXM1, TMEM14C, SQLE, DEPDC1, ATL3, POLQ, DHFR,
CACYBP, ZNF326, LAGE3, TEDC2, PCNT, GPSM2, CEP55, CENPU, APOBEC3B, VKORC1, EXOSC8, CENPK, COX5B, SMPD4, COL12A1, TK1, BIRC5, CDK4, RFC5, DDX39A, TIMELESS, GGCT, RFC3, MYBL1, NRGN,
ERH, NUP107, MAZ, TONSL, KIF14, H2AZ2, TMEM54, NAA38, MCM2, PIMREG, SPC25, PSRC1, PKMYT1, DDX11, MCM6, SPAG5, RRM2, ECI2, TAGLN3, WDHD1, ELP1, USP1, CNPY4, MIF, HMGN2P9,
FKBP3, ORC3, FBXO5, ETFB, ATP5MJ, DIAPH3, ATAD2, SAP30, ORC6, KPNA2, KIF20A, PCYOX1L, EXO1, CDT1, CTNNAL1, CCNB1, ZWINT, CDCA8, CMC2, RAD51AP1, POLE, CDC7, CDC45, DNMT1, ACYP1,
CKAP2, CDCA5, SIPA1, CALML4, POC1A, GTSE1, PSMC3IP, UBE2S, OGG1, NUF2, MND1, NDUFB1, DHFR2, CTSV, ANXA5, CMC4, CRYBG1, BLM, NDUFA1, MTFR2, MAD2L1, PRR15L, DCK, RRM1, AS3MT,
BUB1B, NCAPG, FIGNL1, GINS2, NCR1, BUB1, FKBP10, DSN1, NXT1, GPER1, STMN1, CDC6, RAD51, RPA1, ADI1, PARP2, ASPM, CENPF, KNL1, ODF2, TUBA4B, MCM3, MDC1, DUT, GSTO1,
TTK, CCNF, LSM3, TACC3, ASF1B, GSTM3, ARHGEF39, CIP2A, RAD54L, RPS29, PCLAF, MELK, RMI1, NUP85, RECQL4, FIRRM, HELLS, TEAD4, SCRT1, RANBP1, ALDH7A1, GINS3, NUP155, ABCC5, MCM10,
MCMBP, ESPL1, CREM, KIF18A, PARP1, HMGB1, CDKN3, SLC29A1, NDE1, GEMIN6, KIF2C, G2E3, DLGAP5, CCNB2, C21orf58, LSM5, SLITRK6, LBR, TAF6
